Clubfoot
Homo sapiens, Comparative Toxicogenomics Database

Identifier: MESH:D003025

Marker or mechanism genes (4):
- CHST14 (carbohydrate sulfotransferase 14): PMID 20004762
- LMX1B (LIM homeobox transcription factor 1 beta): PMID 19147669
- MTHFR (methylenetetrahydrofolate reductase): PMID 16936070
- PITX1 (paired like homeodomain 1): OMIM 119800
